Organism: Xenopus tropicalis
Source: Gene Ontology annotations
Aspect: biological process
Evidence codes: IBA biological aspect of ancestor; IEA electronic annotation

Genes annotated directly: acts upstream of or within, IEA (9):
- cacna1c (calcium channel, voltage-dependent, L type, alpha 1C subunit)
- cacna1s (calcium channel, voltage-dependent, L type, alpha 1S subunit)
- chrna1 (cholinergic receptor, nicotinic alpha 1)
- chrna1.2 (cholinergic receptor, nicotinic, alpha 1 (muscle), gene 2)
- chrne (cholinergic receptor, nicotinic epsilon)
- grm1 (glutamate receptor, metabotropic 1)
- kcnk16 (potassium channel, two pore domain subfamily K, member 16)
- kcnq1 (potassium channel, voltage gated KQT-like subfamily Q, member 1)
- LOC100492908 (potassium voltage-gated channel subfamily KQT member 1)

Genes annotated directly: involved in, IBA (16):
cav3 cav3.2 chrna10 chrna7 chrna9 grin1 kcnh1 kcnh3 kcnh4 kcnh5 kcnh7 LOC100487782 LOC100492237 popdc2 popdc3 rhbdf1

Further genes annotated to more specific terms (87):
- chrna4 (cholinergic receptor, nicotinic alpha 4)
- cacna1f (calcium channel, voltage-dependent, L type, alpha 1F subunit)
- gna11 (guanine nucleotide binding protein (G protein), alpha 11 (Gq class))
- tmem25 (transmembrane protein 25)
- kcnf1 (potassium channel, voltage gated modifier subfamily F, member 1)
- kcna1 (potassium channel, voltage gated shaker related subfamily A, member 1)
- slmap (sarcolemma associated protein)
- LOC100497714 (potassium voltage-gated channel subfamily C member 1)
- trdn (triadin)
- kcnv1 (potassium channel, voltage gated modifier subfamily V, member 1)
- kcnd1 (potassium channel, voltage gated Shal related subfamily D, member 1)
- tusc2 (tumor suppressor 2, mitochondrial calcium regulator)
- kcna5 (potassium channel, voltage gated shaker related subfamily A, member 5)
- kcna2 (potassium channel, voltage gated shaker related subfamily A, member 2)
- LOC100495031 (two pore calcium channel protein 1)
- kcng1 (potassium channel, voltage gated modifier subfamily G, member 1)
- kcnc1 (potassium channel, voltage gated Shaw related subfamily C, member 1)
- scn2b (sodium voltage-gated channel beta subunit 2)
- rnf207 (ring finger protein 207)
- chrng (cholinergic receptor, nicotinic gamma)
- gna15 (guanine nucleotide binding protein (G protein), alpha 15 (Gq class))
- LOC101732933
- kcna6 (potassium channel, voltage gated shaker related subfamily A, member 6)
- cacna1b (calcium voltage-gated channel subunit alpha1 B)
- kcnmb2 (potassium channel subfamily M regulatory beta subunit 2)
- scn3b (sodium channel, voltage gated, type III beta subunit)
- LOC100496654 (uncharacterized LOC100496654)
- kcnd2 (potassium channel, voltage gated Shal related subfamily D, member 2)
- kcng2 (potassium channel, voltage gated modifier subfamily G, member 2)
- kcnmb3 (potassium channel subfamily M regulatory beta subunit 3)
- scn1a (sodium channel, voltage gated, type I alpha subunit)
- hcn2 (hyperpolarization activated cyclic nucleotide gated potassium channel 2)
- chrna5 (cholinergic receptor nicotinic alpha 5 subunit)
- LOC100494007 (potassium voltage-gated channel subfamily V member 2)
- akap6 (A-kinase anchoring protein 6)
- kcnb1 (potassium channel, voltage gated Shab related subfamily B, member 1)
- pid1 (phosphotyrosine interaction domain containing 1)
- grin2a (glutamate receptor, ionotropic, N-methyl D-aspartate 2A)
- kcnc4 (potassium channel, voltage gated Shaw related subfamily C, member 4)
- kcnb2 (potassium channel, voltage gated Shab related subfamily B, member 2)
- chrnb3 (cholinergic receptor, nicotinic beta 3)
- mllt11 (MLLT11, transcription factor 7 cofactor)
- grin2c (glutamate receptor, ionotropic, N-methyl D-aspartate 2C)
- kcns1 (potassium voltage-gated channel, modifier subfamily S, member 1)
- grin2d (glutamate receptor, ionotropic, N-methyl D-aspartate 2D)
- kcnd3 (potassium channel, voltage gated Shal related subfamily D, member 3)
- scn3a (sodium channel, voltage gated, type III alpha subunit)
- kcna4 (potassium voltage-gated channel subfamily A member 4)
- kcnh6 (potassium channel, voltage gated eag related subfamily H, member 6)
- scn5a (sodium channel, voltage gated, type V alpha subunit)
- kcne1 (potassium channel, voltage gated subfamily E regulatory beta subunit 1)
- kcng4 (potassium channel, voltage gated modifier subfamily G, member 4)
- scn1b (sodium channel, voltage gated, type I beta subunit)
- kcnmb4 (potassium channel subfamily M regulatory beta subunit 4)
- begain (brain enriched guanylate kinase associated)
- rangrf (RAN guanine nucleotide release factor)
- chrna6 (cholinergic receptor, nicotinic alpha 6)
- insyn1 (inhibitory synaptic factor 1)
- scn4b (sodium voltage-gated channel beta subunit 4)
- scn8a (sodium channel, voltage gated, type VIII alpha subunit)
- kcns2 (potassium voltage-gated channel modifier subfamily S member 2)
- chrnd (cholinergic receptor, nicotinic delta)
- kcng3 (potassium channel, voltage gated modifier subfamily G, member 3)
- kcna10 (potassium channel, voltage gated shaker related subfamily A, member 10)
- kcnc2 (potassium channel, voltage gated Shaw related subfamily C, member 2)
- kcnh2 (potassium channel, voltage gated eag related subfamily H, member 2)
- scn4a (sodium channel, voltage gated, type IV alpha subunit)
- insyn2a (inhibitory synaptic factor 2A)
- npff (neuropeptide FF-amide peptide precursor)
- kcns3 (potassium voltage-gated channel, modifier subfamily S, member 3)
- snta1 (syntrophin, alpha 1)
- chrnb1 (cholinergic receptor, nicotinic beta 1)
- kctd7 (potassium channel tetramerization domain containing 7)
- hcn4 (hyperpolarization activated cyclic nucleotide gated potassium channel 4)
- kcna7 (potassium channel, voltage gated shaker related subfamily A, member 7)
- kcna3 (potassium channel, voltage gated shaker related subfamily A, member 3)
- chrnb4 (cholinergic receptor, nicotinic beta 4)
- gna14 (guanine nucleotide binding protein (G protein), alpha 14)
- hcn1 (hyperpolarization activated cyclic nucleotide gated potassium channel 1)
- kcnv2 (potassium channel, voltage gated modifier subfamily V, member 2)
- cacna1e (calcium channel, voltage-dependent, R type, alpha 1E subunit)
- scn2a (sodium channel, voltage gated, type II alpha subunit)
- grin2b (glutamate receptor, ionotropic, N-methyl D-aspartate 2B)
- fmr1 (fragile X messenger ribonucleoprotein 1)
- chrnb2 (cholinergic receptor nicotinic beta 2 subunit)
- cacna1a (calcium channel, voltage-dependent, P/Q type, alpha 1A subunit)
- kcnmb1 (potassium channel subfamily M regulatory beta subunit 1)

GO term: regulation of membrane potential
Any process that modulates the establishment or extent of a membrane potential, the electric potential existing across any membrane arising from charges in the membrane itself and from the charges present in the media on either side of the membrane.
Identifier: GO:0042391
Parent terms: is a regulation of biological quality
Child terms with annotated genes: action potential (57); regulation of membrane depolarization (6); regulation of mitochondrial membrane potential (3); membrane depolarization (23); regulation of postsynaptic membrane potential (8); membrane hyperpolarization (1); regulation of membrane repolarization (7); membrane repolarization (3); regulation of cardiac muscle cell membrane potential (1); modulation of excitatory postsynaptic potential (1); regulation of action potential (2)
